GO term: CBM complex
Species: Sus scrofa
Database: Gene Ontology annotations
Description: A protein complex comprising Bcl10, MALT1 and a CARD domain-containing protein (CARD9, CARD10 or CARD11); plays a role in signal transduction during NF-kappaB activation.
Identifier: GO:0032449
Synonyms: CARMA1-BCL10-Malt1 complex
Parent terms: is a intracellular protein-containing complex
Aspect: cellular component
Evidence codes: IEA electronic annotation

Genes annotated directly (3):
- MALT1 (MALT1 paracaspase): part of, IEA
- CARD11 (caspase recruitment domain family member 11): part of, IEA
- CARD14 (caspase recruitment domain family member 14): part of, IEA
